Organism: Homo sapiens
Source: Human Protein Atlas

Genes (2):
- F8 (coagulation factor VIII)
- F9 (coagulation factor IX)

Gene class: Hemophilia
